GO term: cytolysis
Species: Mus musculus
Database: Gene Ontology annotations
Description: The rupture of cell membranes and the loss of cytoplasm.
Identifier: GO:0019835
Parent terms: is a cellular process
Child terms with annotated genes: cytolysis in another organism (9)
Aspect: biological process
Evidence codes: IBA biological aspect of ancestor; IDA direct assay; ISO sequence orthology

Genes annotated directly (2):
- Ninj1 (ninjurin 1): involved in, IDA PMID:33472215; IDA PMID:37980412; IDA PMID:38396301; IDA PMID:39476863; 2 more
- Camp (cathelicidin antimicrobial peptide): involved in, ISO

Further genes annotated to more specific terms (9):
Pim1, Igtp, Gbp2, Gbp7, Gbp2b, Gbp3, Gbp5, Sfn, Ccl28
